# focal segmental glomerulosclerosis

Organism: Caenorhabditis elegans
Source: Alliance of Genome Resources disease annotations
Evidence codes: IEA electronic annotation

A clinicopathological syndrome or diagnostic term for a type of glomerular injury that has multiple causes, primary or secondary. Clinical features include PROTEINURIA, reduced GLOMERULAR FILTRATION RATE, and EDEMA. Kidney biopsy initially indicates focal segmental glomerular consolidation (hyalinosis) or scarring which can progress to globally sclerotic glomeruli leading to eventual KIDNEY FAILURE.

Associated genes (30):
- arx-1 (Actin-related protein 3): marker via orthology, IEA based on Actr3 (Rno)
- atn-1 (Alpha-actinin, sarcomeric): implicated via orthology, IEA based on ACTN4 (Hsa)
- cdap-2 (SH3 domain-containing protein): implicated via orthology, IEA based on CD2AP (Hsa)
- ensh-1 (Fibrinogen C-terminal domain-containing protein): marker via orthology, IEA based on Angpt2 (Rno)
- F07F6.8 (Apolipoprotein L3-like): implicated via orthology, IEA based on APOL1 (Hsa)
- F53A10.2 (Rap-GAP domain-containing protein): marker via orthology, IEA based on RAP1GAP (Hsa)
- gei-17 (E3 SUMO-protein ligase gei-17): marker via orthology, IEA based on Pias1 (Rno)
- gldi-2 (EGF-like domain-containing protein): marker via orthology, IEA based on Vldlr (Rno)
- hsp-12.1 (SHSP domain-containing protein): marker via orthology, IEA based on HSPB1 (Hsa)
- hsp-12.2 (Heat shock protein Hsp-12.2): marker via orthology, IEA based on HSPB1 (Hsa)
- hsp-25 (SHSP domain-containing protein): marker via orthology, IEA based on HSPB1 (Hsa)
- hum-7 (Unconventional myosin-IXa-like): implicated via orthology, IEA based on Myo9a (Mmu)
- K03B8.6 (uncharacterized protein): marker via orthology, IEA based on Mmp9 (Rno)
- sec-6 (Exocyst complex component 3): implicated via orthology, IEA based on Tnfaip2 (Mmu)
- srgp-1 (Rho-GAP domain-containing protein): implicated via orthology, IEA based on Srgap1 (Mmu)
- srp-2 (Serpin domain-containing protein): marker via orthology, IEA based on Agt (Rno), Serpine1 (Rno)
- srp-6 (Serpin domain-containing protein): marker via orthology, IEA based on Agt (Rno)
- srp-7 (Serpin domain-containing protein): marker via orthology, IEA based on Agt (Rno)
- srp-8 (Serpin domain-containing protein): marker via orthology, IEA based on Agt (Rno)
- tax-6 (Serine/threonine-protein phosphatase 2B catalytic subunit): marker via orthology, IEA based on PPP3CA (Hsa), PPP3CB (Hsa)
- trp-1 (Transient receptor ion channel domain-containing protein;Transient-receptor-potential-like protein): implicated via orthology, IEA based on TRPC6 (Hsa)
- wrt-1 (Warthog protein 1 N-product): marker via orthology, IEA based on SHH (Hsa)
- wrt-4 (Warthog protein 4 N-product): marker via orthology, IEA based on SHH (Hsa)
- wrt-6 (Warthog protein 6 N-product): marker via orthology, IEA based on SHH (Hsa)
- wrt-7 (Warthog protein 1): marker via orthology, IEA based on SHH (Hsa)
- wrt-8 (Warthog protein 8 N-product): marker via orthology, IEA based on SHH (Hsa)
- ZK1128.7 (SHSP domain-containing protein): marker via orthology, IEA based on HSPB1 (Hsa)
- zmp-2 (Matrix metalloproteinase-B): marker via orthology, IEA based on Mmp9 (Rno)
- zmp-3 (Matrix metalloproteinase-C): marker via orthology, IEA based on Mmp9 (Rno)
- zmp-5 (Peptidase metallopeptidase domain-containing protein): marker via orthology, IEA based on Mmp2 (Rno)

Further genes annotated to more specific terms (14):
ani-2 ani-3 sto-1 pax-2 paf-1 hum-1 plc-1 egl-38 acn-1 crb-1 paf-2 ani-1 sto-2 nex-2

Identifier: DOID:1312
Synonyms: FGS; focal glomerular sclerosis; Focal Glomerulosclerosis; Focal Sclerosing Glomerulonephritides; Focal Sclerosing Glomerulonephritis; FSGS
Parent terms: is a glomerulosclerosis
Child terms with annotated genes: nephrotic syndrome type 2 (7); focal segmental glomerulosclerosis 1 (2); focal segmental glomerulosclerosis 2 (1); focal segmental glomerulosclerosis 6 (1); focal segmental glomerulosclerosis 7 (2); focal segmental glomerulosclerosis 8 (3); focal segmental glomerulosclerosis 9 (1); focal segmental glomerulosclerosis 3 (1)
